Gene set: indolalkylamine metabolic process
Species: Homo sapiens
Database: Harmonizome dataset GO Biological Process Annotations
Description: The chemical reactions and pathways involving indolalkylamines, indole or indole derivatives containing a primary, secondary, or tertiary amine group. (Gene Ontology, GO_0006586)
Link: http://amigo.geneontology.org/amigo/term/GO:0006586
Set type: biological process
Association: gene-biological process associations from curated gene annotations
Measurement: association by literature curation

Genes (18):
- HAAO (3-hydroxyanthranilate 3,4-dioxygenase)
- TDO2 (tryptophan 2,3-dioxygenase)
- IDO1 (indoleamine 2,3-dioxygenase 1)
- AFMID (arylformamidase)
- AADAT (aminoadipate aminotransferase)
- AANAT (aralkylamine N-acetyltransferase)
- KYAT3 (kynurenine aminotransferase 3)
- DDC (dopa decarboxylase)
- TPH2 (tryptophan hydroxylase 2)
- IDO2 (indoleamine 2,3-dioxygenase 2)
- ACMSD (aminocarboxymuconate semialdehyde decarboxylase)
- GCDH (glutaryl-CoA dehydrogenase)
- KYNU (kynureninase)
- KMO (kynurenine 3-monooxygenase)
- ASMT (acetylserotonin O-methyltransferase)
- KYAT1 (kynurenine aminotransferase 1)
- TPH1 (tryptophan hydroxylase 1)
- ATP7A (ATPase copper transporting alpha)
